GO term: glycerol-3-phosphate biosynthetic process
Species: Dictyostelium discoideum
Database: Gene Ontology annotations
Description: The chemical reactions and pathways resulting in the formation of glycerol-3-phosphate, a phosphoric monoester of glycerol.
Identifier: GO:0046167
Synonyms: glycerol-3-phosphate anabolism; glycerol-3-phosphate biosynthesis; glycerol-3-phosphate formation; glycerol-3-phosphate synthesis
Parent terms: is a glycerol-3-phosphate metabolic process; is a organophosphate biosynthetic process; is a carbohydrate derivative biosynthetic process
Aspect: biological process
Evidence codes: IBA biological aspect of ancestor

Genes annotated directly (2):
- DDB_G0278551 (hypothetical protein): involved in, IBA
- DDB_G0280371 (hypothetical protein): involved in, IBA
